Organism: Homo sapiens
Source: miEAA, GO Annotations indirect mature

microRNAs (43):
hsa-let-7a-5p, hsa-let-7b-5p, hsa-let-7c-5p, hsa-let-7d-5p, hsa-let-7e-5p, hsa-let-7f-5p, hsa-let-7g-5p, hsa-let-7i-5p, hsa-miR-1252-3p, hsa-miR-1294, hsa-miR-139-3p, hsa-miR-24-3p, hsa-miR-27b-3p, hsa-miR-3138, hsa-miR-3148, hsa-miR-3184-5p, hsa-miR-3529-5p, hsa-miR-3662, hsa-miR-3689d, hsa-miR-379-5p, hsa-miR-3927-3p, hsa-miR-423-5p, hsa-miR-424-3p, hsa-miR-4327, hsa-miR-4458,
hsa-miR-4500, hsa-miR-4524a-3p, hsa-miR-4524b-3p, hsa-miR-4712-3p, hsa-miR-4802-5p, hsa-miR-548c-3p, hsa-miR-577, hsa-miR-6085, hsa-miR-6124, hsa-miR-6134, hsa-miR-636, hsa-miR-6515-3p, hsa-miR-6813-5p, hsa-miR-6831-5p, hsa-miR-6851-5p, hsa-miR-7854-3p, hsa-miR-877-3p, hsa-miR-98-5p

microRNA set: vitamin transmembrane transporter activity (GO:0090482)
